TCMDC-123605
Homo sapiens, DGIdb

Targets (4):
- BAZ2B (bromodomain adjacent to zinc finger domain 2B): DTC
- GMNN (geminin DNA replication inhibitor): DTC
- HSP90AA1 (heat shock protein 90 alpha family class A member 1): DTC
- KDM4A (lysine demethylase 4A): DTC
